Gene set: III, left, paravermis
Species: Homo sapiens
Database: Harmonizome dataset Allen Brain Atlas Adult Human Brain Tissue Gene Expression Profiles
Set type: tissue
Association: gene-tissue associations by differential expression of gene across tissues
Measurement: gene expression by microarray

High expression (1644):
H2BC5 H2BC8 H2BC15 CGRRF1 AMBRA1 H2AC8 H2BC21 EIF3E H4C3 H3C1 H2BC10 H4C1 H2BC26 H2BC9 H2BC17 H2BC14 WDR89 H2BC11 GABRA6 LIN9 LYSMD3 KCND2 HDX RSL24D1 H2AC25
H2AC16 H3P6 SHCBP1 H2BC6 ING3 ZFY USP1 PSG3 SMAD4 CPN2 TAF7 H2BC13 ARRDC3 H2BC7 ZBTB38 RINT1 OSER1 UBC CPLX4 CASP3 PHKG1 H1-2 MYNN GRIA4 GPBP1
POLN ZBTB11 H4C5 CASP12 BANK1 H3C7 SENP1 ZBTB14 TFAP2A TNF MORC3 MATCAP2 ZNF121 ZNF441 TIMP4 ANAPC10 CAND1 PCF11 TRIM32 H2AC21 FHIP1A UTP14C SYNCRIP ZNF770 CYB5R4
YEATS4 SNORD14E TTC33 YAE1 ALX3 HSD17B11 ABHD13 H3C4 FBXO5 H1-4 SMAD1 DEK LAMC2 RPS21 MXD1 WAPL KDM1A EPC1 POLB H4C8 RNF103 DNAH11 CKS2 PRPF18 ALG10B
STAM TMCC1 H2AC11 H2BC3 ZNF678 CUL3 TMLHE MALAT1 VPS37A LRRC40 ZNF680 PSMD6 SOCS5 VIRMA ZNF738 ZNF595 NRF1 NPAT SHLD1 USP16 H3C10 VAMP4 TIMM9 ADAM9 RPS4Y1
SMPDL3A YIPF7 CREB1 DHX9 H3C8 H2BC4 MTERF1 CTCF TBC1D23 HPX LOC729222 ELP4 PHIP PCDHA8 FUT9 RBM7 DCAF8L2 G2E3 RPL22L1 RNF8 ANP32E TPRKB LOC649294 H2AC12 H4C14
THPO USP15 CEP85L ZNF430 HACD1 POLR2B AQR DDIT4 TRA2B ZNF507 SPOP XRN1 BTG1 TRABD2B ZDHHC21 NUDCD1 ESCO1 POLR1D C1QTNF3 CCDC138 VPS26A SMNDC1 ZNF638 RPL7 H2AC13
SNRK SUMO2 CCT2 UTY SLC33A1 CKAP2 TCAIM ZNF681 SREK1IP1 METTL13 PPIG PRSS55 SMCP NAP1L6P SEC24B PLK4 PRUNE1 ZNF143 PAXIP1 RRM1 BUB1B TFB2M ANKRD12 KRT34 ADAM22
NAB1 GALNT13 RPS4Y2 FRMD6 CRTAM C11orf58 ZNF596 H2AC15 PGCKA1 NRIP1 RPL5 RFC3 CDK8 MYL4 GTF2A1 SPESP1 DEFA3 ZNF670 RSL1D1 RNF138 EIF1AX SCLT1 MRGPRF NAPRT PTEN
VN1R2 ZNF564 ZNF282 CPSF6 ALG10 METTL25 H2AC7 PPM1D RPL15 TET1 DGKE PAXIP1-DT GIN1 ZNF200 DENND4A KCNJ3 SFTPA1 ATF1 TM9SF2 ZNF280D CKMT1B BBS10 FGF20 GKAP1 SAV1
FEM1C ZNF112 ZFP1 JAML DMC1 MNS1 METAP2 HSF2 ATRX MFAP3 ZFP37 LOC100289026 CPEB4 MARK3 LOC493754 ZSCAN26 MIER1 RCHY1 ZNF429 LMBRD1 MED13L TARS1 FAM13A LOC100288798 POU2F1
KMT5B UTP18 VSIG8 ZNF439 FCHO2 EEF1AKMT2 RPS6KB2 CTDSPL2 ZNF644 MTRES1 RPL9 SLC9D1 LINC00526 EIF4A3 RPAP2 JMJD1C ORC5 NR3C1 RPL13AP3 C3orf38 TRMT11 CWC22 PCNA COQ10B ZNF709
ZNF175 DRG1 MAPK6 STAG2 ZFX LOC100129104 MFAP1 GLMN ZNF180 SEPHS1 CCNG2 P4HB RLF CCZ1 MICA POFUT3 API5 ZNF227 ADAMDEC1 ZBED8 HAT1 PNRC1 BCL2A1 BRWD3 SETD5
XKR8 PUM2 CSGALNACT2 MCM6 TTF1 PLPP6 SRSF10 ZNF292 RSBN1 PRP4K TENT4B KIAA1586 TEX30 ZNF57 ZXDB MBTPS2 ERRFI1 CCDC110 SLC35A3 H3C13 NPAS4 ERC1 ZNF566 FGF5 ZNF718
ZNF519 CCDC18 CARMIL1 FSTL5 CYB5A TBL1XR1 CHN2 KIF20B CCZ1B TTTY3B RNF146 AASDH EED MMADHC SS18L2 AFG2A LIN7C IER2 SRSF3 DUSP16 GABPB1 USP34 ARL5B ATP6V1G2 MICB
ZNF578 IBSP RPL34 MAGOHB SMYD3 ZNF496 DENND6A SERBP1 H3-5 MOGAT2 ABHD6 CD2AP DIS3 ZDHHC17 NOL10 NMD3 CCAR1 ZBTB34 GALNT7 TSNARE1 ZNF845 SLIRP-OT1 SNW1 USP45 DET1
TRIM4 ZIC1 SLC2A3P1 FBXO4 ZNF546 LYST RMND5A ZNF654 ZNF493 TTTY15 ARL5A ANP32A GOLGA6C TTK MKRN2 LOC441728 DUSP10 FMR1 APPBP2 ZNF250 ZNF484 POLK PLEKHA8 HELLS ZNF567
PRKRA EXOSC7 TASOR2 TRAPPC2 SCAF8 HNRNPR H4C13 MCU OXA1L RHOXF1 LOC731157 BCL6 ETAA1 BEND3P3 FKBP3 DCAF1 NDP DDX23 MGAT4A PMS1 CASP8AP2 ZNF141 HNRNPA3P1 HAUS3 H4C2
GEMIN2 ZNF304 CNOT6L PRPF4 PHF5A PSIP1 SLC10A5 GMPS C5orf46 KBTBD3 COPB1 MAGEE2 DIPK2A SMC3 TRAPPC2B BFAR NFIA ZBTB41 DDX31 ZNF468 PHAX CHIC2 STAG1 EAPP AMDHD1
LIMA1 HNRNPD ARHGAP29 HTR5A HAUS1 CCSER1 ZFPM2 H3Y1 C8orf76 PSD3 NAA15 LAMC1 FANCB NUFIP2 RPA1 SMCHD1 PRIMPOL LSM8 FABP7 TMEM129 SLAIN2 ZNF625 ZNF283 EIF4B LMNB1
ZNF639 ZNF223 LRRC37A17P ATL2 SELENOK OBI1 SLC35G2 CCT4 LIF THSD1 H3C2 GLCE TAF2 SETX B4GALT4 MED30 SRFBP1 RNF111 YY1AP1 RBM27 NR1D2 PRKY SUV39H2 ZMYM1 GSTM5
FIGNL1 USP47 PRO2012 MCPH1 MCMBP FKBP7 USP9Y LOC440180 RBM39 ELMO2 AFAP1L2 TDP2 LRRC37A16P HCG4 ZNF830 RIF1 SYT14 PARK7 RPL21P44 OSGEPL1 GPR180 THAP1 LCLAT1 PIK3R3 EIF2A
RSF1 PABIR1 LOC100128174 IMMP1L FSAF1 LURAP1L USP44 MICU3 HAUS4 KLRB1 ZNF222 ILKAP ZNF726 AHCTF1 ZFP30 SENP7 SF3B3 CNOT2 EEFSEC ZNF91 PRKAB1 ZNF92 LOC100131289 CLIP1 APMAP
C2orf42 ZRANB2 PIWIL2 ESM1 WAC RFESD CGGBP1 ARID4B NUP42 HNRNPH3 CT45A3 EDRF1 ZNF813 NKAPD1 RAD23B ZHX3 XIRP1 H3-3B BCCIP SEC22A SESN1 COQ8A ARID2 ZBTB7C POLR3C
KIAA1143 DTWD2 ARSK CA10 RAPGEF6 RPS8 REV1 ABHD10 PRKAB2 TMEM161B ABCD2 HNRNPH1 BAG5 RIPK3 WTAP ZNF410 VPS13B LINC02078 SHPRH MACROH2A2 ARF6 MTMR7 SLC1A3 DUSP1 SLF1
MRPL58 MTERF2 KLHL15 NREP ZNF492 GOLT1B RIOK2 HSD17B13 CHD1 ZIC2 TRIM55 CBS PARGP1 MED6 RPL21 RAG1 CTR9 PRRC1 HDDC2 CCNT2 FAM135A XRN2 CTNNB1 FAM27E5 ZNF714
XPO4 CCDC82 ZNF521 MRRF EIF4H RNF34 SLC26A2 WDR20 XPNPEP1 SLC4A4 CFAP97 TTC27 NHLRC2 ZNF350 GGNBP2 GEMIN4 SPATA9 LOC644006 ZNF555 ZNF518A HPF1 MPLKIP CCDC117 ANKRA2 STK17B
PCMTD1 CREBZF LOC646127 ZRANB1 ANGPTL7 LIN7A ZFP82 ANO1 TRMT1L PCDHB15 KMT2E CHRNA5 DDX50 CHD2 PDLIM3 EXOC4 RRAGD DCLRE1B MPZL3 IFNE SON JUN PHTF1 BCL2L15 ZNF420
THAP2 TXNDC16 FASTKD1 RAB3IP MARCHF7 NHEJ1 UBE2E1 ZNF248 EPB41 SRSF4 RPL4 BTBD3 ELF2 RAB27A GPR137C AEBP2 ZFAND1 ULBP2 TARDBP SUMO1 STK17A ABHD18 RPS6KA5 NMUR1 KRIT1
C17orf58 THAP5 ANGPT1 CST6 HNRNPK AGL CBLL1 KIF25 ADAMTS18 LOC730110 TSPAN9 ZDHHC2 BAGE4 RRP15 ATG2B TDRD6 CAPN14 DCPS PER3 TCEANC DNM3 GTF2E2 LOC81691 RPL18 ANP32AP1
SPMIP4 ZNF780A CFAP299 GNRHR2 ZNF254 SART3 LATS1 SNRPE LOC220729 HERC3 NUP155 HIPK1 SLC16A9 PCMTD2 CWF19L2 CRYZL1 RAB40A ENO2 ZNF876P INTS6 KDM6A TBC1D9 PIGS ZNF33A FBXL5
ATP11B GNPDA2 DNAH2 RPS6KB1 CNOT6 AFF4 ZNF100 TERF1 HNRNPLL PDE4DIP POLE3 SETDB1 CNTLN CCT7 TBL2 LOC401805 DCP2 AURKC SUPT16H AS3MT MON2 SMPDL3B ZNF600 ERP44 TRIM67
NRG4 LGR4 MAIP1 ZCCHC10 CCT8 CNPY1 PANK3 SLC25A17 H2AC19 WDR33 ATF7IP SNORD22 CENPC COIL ZNF791 SKIC3 SCML1 CLP1 TTBK1 MSH2 SYCP2 PIKFYVE ZNF486 FBXO22 HNRNPA1
RSBN1L NBEA PAK5 USP32P2 TADA2A ZNF669 IQCC HNRNPA1P12 EML5 ZDHHC13 NFIB ZNF433 SCNN1G ALDH1A1 H2AC1 ATAD5 CLYBL PHF21A CNTN6 LTBP3 PCDHGB7 UBAC2 TTC7B RNF183 SNIP1
DUS1L ICMT PCDHA11 NCOR1P1 HNRNPA1P60 TLCD4 OTULIN PLCXD3 BMP4 ZNF740 KPNA5 SENP6 FARS2 VWC2 COG2 ETV1 RYK ZNF302 RBM8A ZHX1 RPL3P2 DESI2 PRRC2C GTF3C4 BCLAF1
MSMP FLJ37201 ZUP1 CKMT1A IL17RE STAC3 PHF3 MSANTD4 MTNR1A ANAPC16 FANCM KIF1B LCAT CDKN1B TINF2 CLCNKA PDXDC1 LEO1 CACNB4 OXSM MAPK9 ARIH1 NPM1P39 MTRF1 RPS27A
RPL35A VPS72 CRY1 CCDC89 ZNF148 PLCL2 BTBD7 LOC100286946 RXFP4 ZNF880 HNRNPA3 SCUBE2 TBP MSH6 KLF11 SRRM1 ZNF17 NARS2 ERCC8 TGS1 POT1 POLR2H METTL24 TBC1D2B SP4
DDX47 L3HYPDH GPR19 IST1 KDF1 IGBP1 RABGAP1L NEU1 H3-3A SMIM19 STK31 KCNK1 RALGAPA1 BMI1 NUP88 NBPF15 LOC100287430 BLMH SKA2 RBM15 TCP10L CEP44 MTHFS MEPCE RPL22
THUMPD2 ANKRD36C PLA2R1 KLRA1P SYCP2L UNC13C RALGAPB HELB LOC100289230 ZNF354C LSM6 SGCZ ZNF682 MRPL45 LINC01003 CHD1L SAMTOR AGPS HOXD9 HBS1L HYCC2 SLC25A27 EPC2 PKIB CCNQP1
ADAT2 TNFRSF11B CBLN1 MAP2K6 SNRPB RNF148 RICTOR SYCE2 LINC00472 OIP5-AS1 RPL12 ANKRD13C RBIS BTN2A1 GCNT2 HECTD1 ZSCAN16 H2AZ1 COQ3 SEC62 BDP1 MSX2P1 MAB21L1 FAM24B PPP4R1
PRDM10 MIER3 IL37 PCGF6 MZT1 MBD4 TMEM61 PIGU PRPF38B BLM RMP64 PRPF38A RRH MAPK14 ZNF233 SMC5 TFAMP1 HSPA1B MED24 CIP2A KAT7 CSTF1 NGDN RPS7 IRS1
EPB41L5 TSPAN1 TAS2R4 MCTP1 ANKRD49 PCGF3 TRIM33 ZNF197 VPS54 GPN3 PANK1 KDM4D SIAH2 C18ORF21 FAM78B MPP7 ASPH NOL11 UBN2 FZD1 BEND3 PALB2 APPL1 DDX46 VAPA
ERH CDC26 SPEN-AS1 PROSER1 SFRP1 COL13A1 MXI1 FAM76B NUP58 GCNT1 SGCE LEMD3 CFDP1 VCAN KIDINS220 C9orf72 ZNF772 YWHAQ CENPH GUCA2B GOLGA8A BDKRB1 UBA2 GNB5 CTDSP2
TFCP2 HIF1A FLRT3 NTM FZD7 LPCAT3 GINS1 ZNF267 CRB1 MARCHF6 RPS3 KAZN TUBD1 CHGB YTHDF2 GTF2H1 TRAFD1 RBMX2 H4C9 SETD2 LOC730268 NBPF11 FASTKD5 TMCO1 LINC00115
ZNF582 SRSF11 LHFPL6 YBX1 NFRKB VWA8 MED1 PPM1B SLC38A9 CEP120 SF3A1 ZNF616 GDAP2 SNAP29 MIR4453HG CSNK1G1 MREG ZNF274 ZNF563 PPP2R2D OSGIN2 LNPEP P2RX4 STMND1 ZBED8L
RMI1 FAM218A PARPBP WDR11 PPP6R3 HEXIM2 LOC338620 TYR PPP4R3B KLHL24 TMEM68 ST18 ATAD2B ZNF547 ANAPC7 ANKRD36B TTI2 CA4 MNAT1 RB1 GIT2 ZNF561 WFDC21P PDK1 RABGGTB
ITGBL1 RIT2 SGMS2 PHC3 ZNF300 SNHG10 STPG4 VEGFD DPH6 KDM4C CAMK4 C3orf62 PEX13 NUP43 ZNF793 LCOR ZNF732 TMEM62 SCYL2 MFF PA2G4 DEGS2 UBAC1 PCBP3 LINC03124
ZNF699 C1orf74 TNFSF4 SMPD2 CRK RBM4B PURG MALT1 LSM5 ZNF22 RHPN2 H3C3 HPDL HKDC1 SCN2A RIMS2 TRIQK HERC2P4 CTDSP1 MTPAP KBTBD7 CAMSAP1 GOLGA8O PPFIA1 TOP1P2
FBXO8 GZF1 PIK3C3 TIGD6 MIX23 DHX15 EMSY ZNF273 PHF6 SLC39A12-AS1 LXN ZNF473 NUP153 CDYL2 MTDH MOB4 MINAR1 USPL1 ZNF761 ZNF253 KANSL1-AS1 PCID2 ZNF674 EEF1A1P24 MTO1
NCK1 SLTM ECM2 KLHL3 ZNF559 RAB28 WSCD2 KIF2C MBIP NUP54 CADPS2 TMPO HOOK1 MTREX ZNF816 ZNF501 FAM193A MROH8 ZW10 FBXW2 TMEM109 SELENOI CIART PIP4P2 TMEM178A
TRIM9 SNRPEP4 OIP5 ZNF117 RBM23 SUSD6 CERKL TDG CDK12 ZNG1A NUP205 SYT4 ATP5F1A ZNF671 ZBED5 RNFT1 THUMPD1 NAA16 TGDS RPUSD4 PDE1A FBXW11 LOC100131471 MTHFD1L CCDC85C
RSRC2 RNF212 KHDC4 RFXAP LOC100132240 VIT BRIX1 AFTPH ZIK1 STXBP5L UNG SLC35B3 GRID2 ZNF263 MTF2 DEPDC1 PCDHGB2 DNMBP ARHGAP5 SIRT4 ZCCHC4 TUBE1 SLC26A5 GNPAT SHLD2
GPR158 SPAG1 MAML2 CERS5 RBM17 VTA1 RPL14 TNPO3 NPM1 PDCD6IPP2 NFKBIE FBXL3 ARL17A ZNF525 TAS2R5 BMS1P1 EIF4A2 PELP1 STYX ZNF623 POC5 OSBPL2 COX18 FASTKD2 URI1
PTPN12 SERTAD3 KBTBD4 DDX42 GMNN CYAT1 ZC3H11A RBM12B CCDC186 BAGE EID3 KRCC1 COG6 ZNF451 RBBP6 EIF3LP3 GTF2H2B IL6 ZNF812P RP2 PTCHD1 MSR1 SUMO4 U2AF1 ZNF137P
UHRF2 IREB2 VPS45 CNOT4 ANKRD36BP1 SALL2 HNRNPM ZNF296 ZNF479 C2CD5 RSL24D1P11 MAP3K1 ZNF606 NEUROD1 MARCKS PNISR NIN NCAPG2 MARS2 IQCB1 WASF3 ADD3 SSTR5 ZNF799 LINC01560
TRIM28 ZNF407 FBXL22 SMARCB1 CHD7 ACSF2 IQUB RNF168 LGALS3 HLTF ZNF728 DNAJC12 ARMC8 PABPC3 LRIF1 SMG1P1 KARS1 RPS25 DNTTIP1 IGIP SVBP HNRNPKP3 ZP1 RPL11 CRKL
CKAP5 CLK1 HMCES PIBF1 ATP13A3 L2HGDH MED13 KDM5D GPHRB RBBP4P1 ZNF56P TSHZ1 ANK3 HSPA1A NAXD SLC35F3 FOXD4 NMRK1 CRY2 GAREM1 KAT8 ZNF443 PPP1CC OXSR1 ZNF700
FOXO3 CEP68 USP3 BARHL1 RAB33B PRH1 TMEM128 TENT5B NIF3L1 KRT8P45 ZNG1E BDKRB2 ZNF445 ANKMY1 GID8 SLC25A38 PCSK9 ACADSB NOD2 LSM2 RPL26 ZSCAN31 LRBA TRIM13 PAIP2
PRPF6 ZNF14 ZNF800 METTL14 TOP2B SEMA4C CAPS2 LAMB2P1 MED7 WDR25 NR4A2 HP1BP3 RGS17 ZC3H7A POLR1B DOP1A MIRLET7BHG ZNF66 PI4K2B H2AC17 GRK4 ZFAT PCDHGC4 ZKSCAN8 CCDC148
ASF1A LRRC70 ZNF182 POLR3F JADE1 PAG1 TENM1 CNIH1 PLD5 SLC22A5 LOC728485 SASS6 ZNF225 HLCS NSD1 GSTCD CHTOP UQCRC2 ALS2 SNHG8 FZD6 IBTK TVP23C NT5C3A ANKDD1A
NUP35 NANOG ABCA11P SDHA ZNF823 TMSB15B ELK3 RALGDS MITD1 STAC H4C4 HIRIP3 HDHD3 FREM2 GSE1 PTAR1 ZNF658 TP53TG3 NUCLEOLIN DACT1 ATF7 LMAN2L CCNI CDPF1 WRN
DYRK1A RPL17P50 KLF9 HNRNPU UBASH3B PRMT9 TFAM NSL1 LOC100130357 RELCH MRPL39 TMEM89 LOC100130700 RBM41 PTPN4 ATOSA DISP1 TXNDC11 SINHCAF TIAL1 KHDRBS1 TRDMT1 CCT3 CCDC144A SNAPC1
CFAP418 GFPT2 RBL2 SCAND3 RAMAC CTSF TSC22D3 HPCAL1 ZNF30 WRAP53 SUGT1P3 ZNF319 COL19A1 DDHD2 DENND5B ZNF85 SLC30A7 LOC389831 PPHLN1 PHF20 PROCR HELQ NUP37 QSER1 DUBR
SMAD5 NUP98 SMC6 H2AC4 GGH MYEF2 PI4KB GPATCH1 MINDY2 APPL2 TEKT3 PATJ SPHAR ABCB10 ZBTB18 TOP1 RDM1 COL8A1 GCC1 RPS10 USO1 EXPH5 FKTN TRMT61B ELL3
CLVS2 UPF3B AKAIN1 ZNF562 DENND4C RPIA USP49 NR2C1 NBEAL2 CIPC TCF19 LNX2 HPS4 TTLL1 CHAF1B LYSMD1 POLR1E PIAS1 LRCH3 LINC00602 QRICH1 FSD2 SMIM13 SF3A3 WDFY3
DSCC1 PPWD1 COL8A2 SDHB ZBTB10 DHX29 CADM3 CLK2 HMGXB4 TATDN1 LRCH2 ZKSCAN8P1 ABHD16A GNE HNRNPDL TARBP1 SNAI2 EXOSC9 LTA4H
